Therapeutic Target Database, literature-reported target

Drugs by highest clinical status
Investigative: PMID19854648C27 (inhibitor)

Function: Inhibits protein synthesis at the translation initiation level, in response to various stress conditions, including oxidative stress, heme deficiency, osmotic shock and heat shock. Exerts its function through the phosphorylation of EIF2S1 at 'Ser-48' and 'Ser-51', thus preventing its recycling. Binds hemin forming a 1:1 complex through a cysteine thiolate and histidine nitrogenous coordination. This binding occurs with moderate affinity, allowing it to sense the heme concentration within the cell. Thanks to this unique heme-sensing capacity, plays a crucial role to shut off protein synthesis during acute heme-deficient conditions. In red blood cells (RBCs), controls hemoglobin synthesis ensuring a coordinated regulation of the synthesis of its heme and globin moieties. Thus plays an essential protective role for RBC survival in anemias of iron deficiency. Similarly, in hepatocytes, involved in heme-mediated translational control of CYP2B and CYP3A and possibly other hepatic P450 cytochromes. May also contain ER stress during acute heme-deficient conditions (By similarity).
EC number: EC 2.7.11.1
Synonyms: PRO1362; KIAA1369; Hemin-sensitive initiation factor 2-alpha kinase; Heme-regulated inhibitor; Heme-regulated eukaryotic initiation factor eIF-2-alpha kinase; HRI
Gene: EIF2AK1
Target: Eukaryotic translation initiation factor 2-alpha kinase 1 (EIF2AK1)
